C9orf72 frontotemporal dementia and/or amyotrophic lateral sclerosis
Rattus norvegicus, Alliance of Genome Resources disease annotations

An amyotrophic lateral sclerosis that has material basis in mutation in the C9ORF72 gene on chromosome 9. It is characterized by adult onset of either frontotemporal dementia and/or amyotrophic lateral sclerosis.

Identifier: DOID:0060213
Synonyms: C9orf72-FTD/ALS; frontotemporal dementia and/or amyotrophic lateral sclerosis 1; FTDALS1
Parent terms: is a Frontotemporal Dementia and/or Amyotrophic Lateral Sclerosis
Evidence codes: IEA electronic annotation

Associated genes (1):
- C9orf72 (C9orf72, member of C9orf72-SMCR8 complex): implicated via orthology, IEA based on C9orf72 (Hsa)
